GO term: dendritic spine
Species: Xenopus laevis
Database: Gene Ontology annotations
Description: A small, membranous protrusion from a dendrite that forms a postsynaptic compartment, typically receiving input from a single presynapse. They function as partially isolated biochemical and an electrical compartments. Spine morphology is variable:they can be thin, stubby, mushroom, or branched, with a continuum of intermediate morphologies. They typically terminate in a bulb shape, linked to the dendritic shaft by a restriction. Spine remodeling is though to be involved in synaptic plasticity.
Identifier: GO:0043197
Synonyms: dendrite spine
Parent terms: is a neuron spine; is a postsynapse; part of dendrite
Child terms with annotated genes: dendritic spine membrane (9)
Aspect: cellular component
Evidence codes: IEA electronic annotation; ISS sequence or structural similarity

Genes annotated directly (2):
- fmr1.S (fragile X messenger ribonucleoprotein 1 S homeolog): located in, ISS; IEA
- fmr1.L (fragile X messenger ribonucleoprotein 1 L homeolog): located in, ISS; IEA

Genes annotated directly: located in, IEA (36):
bcr.S abhd17a.L palm.L palmd.L abr.S homer1.S nr1d1.L abhd17a.S abhd17c.S abhd17c.L palmd.S pten.S palm.S rph3a.S gpm6a.L cttn.S arhgap44.L arhgap44.S abhd17b.S homer1.L pdlim4.S ophn1.L tenm2.L gpm6a.S pten.L
abhd17b.L nos1.L farp1.S strn.S shank3.S cttn.L shank3.L abr.L cttnbp2.L shank2.S pdlim4.L

Further genes annotated to more specific terms (9):
- atp6ap2.L (ATPase, H+ transporting, lysosomal accessory protein 2 L homeolog)
- atp6ap2.S (ATPase, H+ transporting, lysosomal accessory protein 2 S homeolog)
- dagla.L (diacylglycerol lipase, alpha L homeolog)
- dagla.S (diacylglycerol lipase, alpha S homeolog)
- gper1.L (G protein-coupled estrogen receptor 1 L homeolog)
- gper1.S (G protein-coupled estrogen receptor 1 S homeolog)
- shisa9.L (shisa family member 9 L homeolog)
- shisa9.S (shisa family member 9 S homeolog)
- trpv1.S (transient receptor potential cation channel, subfamily V, member 1 S homeolog)
